Organism: Homo sapiens
Source: DisGeNET, all sources
Class: Disease or Syndrome

Score 0.3 or more (17):
- IL10 (interleukin 10)
- IFNG (interferon gamma)
- IL4 (interleukin 4)
- IL2 (interleukin 2)
- IL6 (interleukin 6)
- IL5 (interleukin 5)
- IL13 (interleukin 13)
- TGFB1 (transforming growth factor beta 1)
- IL22 (interleukin 22)
- ALDOB (aldolase, fructose-bisphosphate B)
- C1S (complement C1s)
- CXCL1 (C-X-C motif chemokine ligand 1)
- IL9 (interleukin 9)
- IL18 (interleukin 18)
- LEP (leptin)
- CCL2 (C-C motif chemokine ligand 2)
- CCL5 (C-C motif chemokine ligand 5)

Score 0.1 to 0.3 (10):
PDIA3 HLA-DQB1 SH2B3 HLA-DQA1 CYP2D6 HLA-DQA2 HLA-DRB1 ATXN2 TNF RBM45

Score below 0.1, mostly text-mined (186):
CTLA4, GPT, SEPSECS, AMELX, IL2RA, ISG20, FOXP3, PSC, AIRE, HLA-DPB1, VDR, ACTB, HLA-A, HLA-DRB3, IL1B, PDCD1, TPMT, ENAM, FTCD, CD28, CYP1A2, GSTT1, HLA-DOA, HLA-DRB4, IL17A,
LGALS3BP, PPIG, PTPN22, HPGDS, LOC107987479, ALB, FAS, CYP2B6, CYP2D7, DLAT, FH, GATA3, GEM, HLA-B, HLA-C, IFNB1, IL1RN, CXCR1, CXCL10, KIR3DL1, LGALS9, MIF, TRIM21, CD274, TBX21,
RETN, HAMP, HAVCR2, MLKL, MIR223, ACTA1, ADA, FASLG, ARG1, ARSA, ASPH, C4A, CASP1, CD1D, MS4A1, CD40LG, CD74, CHRNA4, CCR3, CCR7, ABCC2, CRP, CYP2C19, CYP2C9, CYP2E1,
CYP3A4, DBT, DCK, DNASE1, ATN1, FBL, FANCC, FCGR2A, FCGR2B, GABPA, GATA2, GCG, GLI2, GPR39, NR3C1, GSTM1, GSTM2, HK1, HRAS, HSPD1, IFNA1, IFNA2, IFNA13, IL1A, IL4R,
IL7R, CXCL8, IDO1, INS, INPP5D, KIR2DS1, KRT8, KRT18, MMP1, CD200, NFE2L2, NOS2, OCA2, OPRD1, PDC, POMC, PTPRC, RORC, RPS20, S100A1, S100B, CXCL12, SLC2A3, STAT4, STXBP2,
MAP3K7, TRBV20OR9-2, TG, TLR2, TLR3, TNFAIP3, TPO, NR2C2, TRAF6, TSHR, UMOD, YY1, CDR3, OGT, TNFRSF14, MSC, ABCC4, TNIP1, TNFSF13B, FGL2, BTG3, RIPK3, KLRK1, MPRIP, SMUG1,
SLC17A5, IL37, IL17C, CARD10, ICOS, NOX4, GOLM1, KRT20, NUDT15, RNPC3, WDR11, MYDGF, KLHL1, IL21, KLHL12, HHIP, IL25, TIPE2, PDCD1LG2, JAM3, IL33, NLRP3, FCRL3, IL17RE, SLCO6A1,
KLF14, IL34, PGAM5, GSTK1, C6orf120, MIR143, MIR155, TEC, SYCE1L, CD24, KLRC4-KLRK1

Disease: Autoimmune Chronic Hepatitis
UMLS: C0241910
